CBC2201 (RXRB)
Homo sapiens, Harmonizome dataset NURSA Protein Complexes

Set type: protein complex
Association: protein-protein complex associations by identification of protein in complex recovered using IP-MS
Measurement: protein complex by immuno-precipitation followed by mass spectrometry

Genes (117):
- ACTG1 (actin gamma 1)
- ACTG2 (actin gamma 2, smooth muscle)
- C4B (complement C4B (Chido/Rodgers blood group))
- CALML5 (calmodulin like 5)
- CARMIL3 (capping protein regulator and myosin 1 linker 3)
- CCDC6 (coiled-coil domain containing 6)
- CGB7 (chorionic gonadotropin subunit beta 7)
- CIAPIN1 (cytokine induced apoptosis inhibitor 1)
- CSTA (cystatin A)
- CTSC (cathepsin C)
- DAB2 (DAB adaptor protein 2)
- DCD (dermcidin)
- DDB1 (damage specific DNA binding protein 1)
- DDX17 (DEAD-box helicase 17)
- DDX46 (DEAD-box helicase 46)
- DDX5 (DEAD-box helicase 5)
- DHX38 (DEAH-box helicase 38)
- DNAAF10 (dynein axonemal assembly factor 10)
- DNAJA1 (DnaJ heat shock protein family (Hsp40) member A1)
- DNAJA4 (DnaJ heat shock protein family (Hsp40) member A4)
- DSG1 (desmoglein 1)
- DSP (desmoplakin)
- EEF1A1 (eukaryotic translation elongation factor 1 alpha 1)
- EIF4A3 (eukaryotic translation initiation factor 4A3)
- ELOA (elongin A)
- FAAP100 (FA core complex associated protein 100)
- FAM157C (family with sequence similarity 157 member C)
- FANCA (FA complementation group A)
- FANCB (FA complementation group B)
- FANCE (FA complementation group E)
- FANCG (FA complementation group G)
- FANCM (FA complementation group M)
- FAT1 (FAT atypical cadherin 1)
- FLII (FLII actin remodeling protein)
- G3BP1 (G3BP stress granule assembly factor 1)
- G6PD (glucose-6-phosphate dehydrogenase)
- GTF2I (general transcription factor IIi)
- HCFC1 (host cell factor C1)
- HNRNPK (heterogeneous nuclear ribonucleoprotein K)
- HNRNPU (heterogeneous nuclear ribonucleoprotein U)
- HSP90AA1 (heat shock protein 90 alpha family class A member 1)
- HSP90AB1 (heat shock protein 90 alpha family class B member 1)
- HSPA1B (heat shock protein family A (Hsp70) member 1B)
- HSPA2 (heat shock protein family A (Hsp70) member 2)
- HSPA5 (heat shock protein family A (Hsp70) member 5)
- HSPA6 (heat shock protein family A (Hsp70) member 6)
- HSPA8 (heat shock protein family A (Hsp70) member 8)
- IQGAP1 (IQ motif containing GTPase activating protein 1)
- KCNC2 (potassium voltage-gated channel subfamily C member 2)
- KIF20A (kinesin family member 20A)
- LMNA (lamin A/C)
- LRRFIP2 (LRR binding FLII interacting protein 2)
- MAP1A (microtubule associated protein 1A)
- MATR3 (matrin 3)
- MIS18BP1 (MIS18 binding protein 1)
- MKI67 (marker of proliferation Ki-67)
- MRI1 (methylthioribose-1-phosphate isomerase 1)
- MYOM1 (myomesin 1)
- NHP2 (NHP2 ribonucleoprotein)
- NOLC1 (nucleolar and coiled-body phosphoprotein 1)
- NUMA1 (nuclear mitotic apparatus protein 1)
- PARN (poly(A)-specific ribonuclease)
- PARP1 (poly(ADP-ribose) polymerase 1)
- PBRM1 (polybromo 1)
- PCBP3 (poly(rC) binding protein 3)
- PFDN2 (prefoldin subunit 2)
- PFDN6 (prefoldin subunit 6)
- PIH1D1 (PIH1 domain containing 1)
- POLR1A (RNA polymerase I subunit A)
- POLR1B (RNA polymerase I subunit B)
- POLR1G (RNA polymerase I subunit G)
- PRPF19 (pre-mRNA processing factor 19)
- PSAT1 (phosphoserine aminotransferase 1)
- RAD51 (RAD51 recombinase)
- RBBP7 (RB binding protein 7, chromatin remodeling factor)
- RBMX (RNA binding motif protein X-linked)
- RIF1 (replication timing regulatory factor 1)
- RPAP3 (RNA polymerase II associated protein 3)
- RUVBL1 (RuvB like AAA ATPase 1)
- RUVBL2 (RuvB like AAA ATPase 2)
- RXRB (retinoid X receptor beta)
- S100A7 (S100 calcium binding protein A7)
- S100A7A (S100 calcium binding protein A7A)
- S100A9 (S100 calcium binding protein A9)
- SAFB (scaffold attachment factor B)
- SAFB2 (scaffold attachment factor B2)
- SBSN (suprabasin)
- SCYL2 (SCY1 like pseudokinase 2)
- SF3B1 (splicing factor 3b subunit 1)
- SFPQ (splicing factor proline and glutamine rich)
- SLTM (SAFB like transcription modulator)
- SMC3 (structural maintenance of chromosomes 3)
- SP1 (Sp1 transcription factor)
- SPTAN1 (spectrin alpha, non-erythrocytic 1)
- SQSTM1 (sequestosome 1)
- TACC2 (transforming acidic coiled-coil containing protein 2)
- TARDBP (TAR DNA binding protein)
- TCOF1 (treacle ribosome biogenesis factor 1)
- TOP1 (DNA topoisomerase I)
- TOP2A (DNA topoisomerase II alpha)
- TPR (translocated promoter region, nuclear basket protein)
- TRIM21 (tripartite motif containing 21)
- TUBA1C (tubulin alpha 1c)
- TUBA3E (tubulin alpha 3e)
- TUBB (tubulin beta class I)
- TUBB2A (tubulin beta 2A class IIa)
- TUBB4B (tubulin beta 4B class IVb)
- TUBB7P (tubulin beta 7 pseudogene)
- TUFT1 (tuftelin 1)
- UBA52 (ubiquitin A-52 residue ribosomal protein fusion product 1)
- UBTF (upstream binding transcription factor)
- URI1 (URI1 prefoldin like chaperone)
- VCP (valosin containing protein)
- YARS2 (tyrosyl-tRNA synthetase 2)
- YY1AP1 (YY1 associated protein 1)
- ZFHX4 (zinc finger homeobox 4)
- ZNF638 (zinc finger protein 638)
